Organism: Rattus norvegicus
Source: Gene Ontology annotations
Aspect: cellular component
Evidence codes: IBA biological aspect of ancestor; IDA direct assay; IEA electronic annotation; ISO sequence orthology; TAS traceable author statement

Genes annotated directly (8):
- Tnni2: part of, IDA PMID:16192301; IEA; IBA; ISO
- Tnnt2: part of, IDA PMID:12501194; IEA; IBA; ISO
- Tnni3: part of, TAS PMID:1886137; IEA; IBA; ISO
- Tnnc2: part of, IBA; IEA; ISO
- Tnnc1: part of, ISO
- Tnnt3: part of, TAS PMID:11940518; IDA PMID:16192301; IEA; IBA; 1 more
- Tnni1: part of, IDA PMID:16192301; IEA; IBA
- Tnnt1: part of, IDA PMID:15788488; IDA PMID:16192301; IEA; IBA; 1 more

GO term: troponin complex
A complex of accessory proteins (typically troponin T, troponin I and troponin C) found associated with actin in muscle thin filaments; involved in calcium regulation of muscle contraction.
Identifier: GO:0005861
Parent terms: is a protein-containing complex; part of striated muscle thin filament
Child terms with annotated genes: cardiac Troponin complex (3)
